Set: PC-14
Species: Homo sapiens
Database: Harmonizome dataset COSMIC Cell Line Gene CNV Profiles
Set type: cell line
Association: gene-cell line associations by copy number variation of gene across cell lines
Measurement: copy number variation by microarray

Low copy number (20):
- UBE2M (ubiquitin conjugating enzyme E2 M)
- LOC645166
- LOC100131691
- MZF1 (myeloid zinc finger 1)
- TSPAN7 (tetraspanin 7)
- SRPX (sushi repeat containing protein X-linked)
- RPGR (retinitis pigmentosa GTPase regulator)
- MID1IP1 (MID1 interacting protein 1)
- SYTL5 (synaptotagmin like 5)
- DYNLT3 (dynein light chain Tctex-type 3)
- OTC (ornithine transcarbamylase)
- BCOR (BCL6 corepressor)
- GSTT4 (glutathione S-transferase theta 4)
- SPATA31A6 (SPATA31 subfamily A member 6)
- LOC391322 (D-dopachrome tautomerase-like)
- GSTT1 (glutathione S-transferase theta 1)
- GSTTP2 (glutathione S-transferase theta pseudogene 2)
- CNTNAP3B (contactin associated protein family member 3B)
- CES1P1 (carboxylesterase 1 pseudogene 1)
- BTNL3 (butyrophilin like 3)
